Organism: Macaca mulatta
Source: Gene Ontology annotations
Aspect: biological process
Evidence codes: IBA biological aspect of ancestor; IEA electronic annotation

Genes annotated directly (3):
- SPHK2: involved in, IEA; IBA
- SPTLC3 (serine palmitoyltransferase long chain base subunit 3): involved in, IEA; IBA
- AGK (acylglycerol kinase): involved in, IBA

Genes annotated directly: involved in, IBA; IEA (6):
- SPHK1
- SPTLC2 (serine palmitoyltransferase long chain base subunit 2)
- ACER2 (alkaline ceramidase 2)
- ACER1 (alkaline ceramidase 1)
- ASAH2 (N-acylsphingosine amidohydrolase 2)
- SPTLC1 (serine palmitoyltransferase long chain base subunit 1)

Genes annotated directly: involved in, IEA (4):
GBA1, ASAH1, SPTSSA, ACER3

GO term: sphingosine biosynthetic process
The chemical reactions and pathways resulting in the formation of sphingosine (sphing-4-enine), trans-D-erytho-2-amino-octadec-4-ene-1,3-diol, a long chain amino diol sphingoid base that occurs in most sphingolipids in animal tissues.
Identifier: GO:0046512
Synonyms: sphingosine anabolism; sphingosine biosynthesis; sphingosine formation; sphingosine synthesis
Parent terms: is a sphingosine metabolic process; is a diol biosynthetic process; is a sphingoid biosynthetic process
